# NANOG (Nanog homeobox) (part 2 of 6)

Organism: Homo sapiens
Source: GTRD 20.06
Method: at least one ChIP-seq meta-cluster of the factor in the promoter, -1000 to +100 bp from the transcription start site

Bound genes, continued:
KATNB1 LINC02864 TIMM50 NAP1L6P SEL1L3 TMEM147-AS1 TLK2 HIPK2 MYG1 YRDC ZNF382 FBXL9P IARS2 HTRA2 ENSG00000255672 ZNF341-AS1 PPP2R3A AL359397.1 MROH1 WDR24 PALS2 LRRC31 ENSG00000251583 ZNF736 AC068724.1
GMIP HOTAIR CD99L2 BRD9P1 FBXO38 IRF4 STAG3L4 ZNF184 SLC6A4 SMG1 PLEKHM3 IGSF1 AC064836.3 SYPL2 MCF2L2 HIP1R AHSP RPL23AP82 RBM7 LINC01266 MIR184 ESR2 CRTC3-AS1 TMEM232 SPIRE2
RN7SL737P EPAS1 GLYATL1-AS1 RCBTB1 LTAP1 LARS1 RPP30 CEROX1 TSPAN4 ENSG00000233609 PPP2R5A AL389889.1 MYL6B-AS1 ARHGEF28 NTAQ1 HSPA9 ENSG00000253528 CFAP210 UGDH-AS1 ENSG00000254363 GOLPH3 ENSG00000279126 ARMC1 NSUN5 ENSG00000219582
ENSG00000247844 ENSG00000228242 GTF2H5 AL451105.2 AC005863.1 TP53I3 RALGPS2 AC114956.1 LINC02569 ATP6V1G2-DDX39B ENSG00000280417 HCG9 TENT5A SBF2-AS1 MANBAL CNEP1R1 E2F3 ENSG00000253477 FRS2 ENSG00000246889 AL355306.2 AC020978.4 CHMP1B SLC4A3 VPS16
SLC35A4 MIEF2 MZT1 CAMKMT SEC61B CHODL ACTN1-DT ENSG00000249956 PIAS4 PDE6B CFLAR FKTN CEACAM16-AS1 SLC43A2 KIF4A ZNF837 RPS10-NUDT3 LINC00940 CLK3 IQCC WDR53 RPL21 MYNN DCAF1 GDAP2
DOCK1 GDF15 POU2AF3 BBLN FBXO34-AS1 PNP PPP4R1 RBM43 UXT-AS1 PHKG1 GTF2B SBF1 BANK1 STRIP2 ABCC8 AC008808.1 MARVELD1 NAB2 FAM53B PTK2B FBXW2 ENSG00000228082 SNORD118 COG7 ERCC6L
TENT5C CEBPG SEC14L2 TAFAZZIN SLC13A4 BBS12 AC135178.4 RASL10A RMC1 ADGRG1 MAFTRR ENSG00000244560 ENSG00000197536 MT-TF ALDH1L1 LOC105374041 VEGFA EFCAB7 ENSG00000181741 CUEDC2 ZNHIT1 PTBP2 CYP3A43 TTC9B GRK6
COMMD10 HYKK UNC13C ZNF461 TBX22 KRT8P12 LINC02552 IFT38 UBE2D2 IRS2 PRPS1 SCGB3A2 CYP2B6 SLC39A9 IQSEC3-AS3 STEAP2 PPP4R3B-DT PLEKHB1 ODC1 NDUFA8 SLC35D1 CSGALNACT2-DT ITCH ZNF101 SSRP1
TRIM7 PSMD14 AC079866.2 NKAPD1 ZMYM1 COQ7-DT RGS6 LRRC20 ZNF264 DLAT COX14 GPRC5B CCN1 KCNQ1OT1 CYB5D1 ZSCAN18 TMEM37 CEACAM21 BRD2 PLEKHJ1 ARFIP2 TRMT112 LINC02931 PRDX3 TMPPE
PIK3R1 UBE2S RGS18 ENSG00000258256 KIF26B LY6S-AS1 FKBP11 SEPTIN2 WDR37 OPRM1 IMMP2L PGLS AC137590.2 SMIM7 HPN ENSG00000279631 PRR18 RBFOX3 POLD3 TAF4B ENSG00000269054 ZNF641 HDHD5 ENSG00000279165 CSNK1E
SNRPE H4C12 FAM149B1 LINC01956 MATN3 ENSG00000181222 LOC124903372 VCL BORA PRKCH RPL5P11 C18orf32 PAXBP1 CYP1A1 ENSG00000271040 TWF2-DT INKA1 ENSG00000226386 SUPT5H AL663074.1 ENSG00000225302 TRIB1 RPUSD3 MIR5683 WDR25
PKM TTC12-DT LOC105371574 PRPSAP2 LOC124904522 NKD2 INTS2 UBALD2 HHEX CASC18 TARDBP NANOS1 EIF3K RHPN1-AS1 DNAJA2 UBA2 TXNDC12-AS1 EHBP1 FAM50B SEC22B AIFM1 ENSG00000227038 RNU1-80P SLC2A1 CASD1
AL357054.4 DNA2 TAB1 DLX4 RHNO1 MPV17 CIP2A SGO1 TUBA3FP RPL6 TPM2 LCDR TUBB COL23A1 LIN52 FUCA2 CORO7-PAM16 CTNS RNF34 TDRKH-AS1 CKS2 ENSG00000259059 SAP30 LRRC37A5P AL451007.2
KLHDC8B SNAP25 PLRG1 ZFP36 MYO16 TMED7 ALG10B ENSG00000241202 ENSG00000196295 CNPY1 FRYL SREK1 EIF6 GATB UBL3 RNU7-194P SCGB2A1 PYROXD1 RNU6-7 ENSG00000254151 AFTPH DLG2 TTYH3 NUDT16-DT IRAK2
ENSG00000279069 AC022916.1 NEPRO-AS1 RUBCNL AC093607.1 HNRNPH2 ENSG00000279363 IGSF3 SSPN SIVA1 AL512380.2 VPS35L ENSG00000283619 JUN GOLPH3L SEMA3F JUP RBFOX2 NUAK1 SNX22 RALGAPA2 ENSG00000230091 EHD1 MTFMT ZNF329
MRPL9 ATP5MF-PTCD1 CDC20 AL356019.1 CYSLTR2 Z93930.2 CLYBL ZNF433-AS1 PSORS1C2 ST18-AS3 AKAP11 PLCE1-AS2 SRSF2 SWT1 SLC25A37 MRRF ZIM2-AS1 MANF ELAVL2 AVL9 CCDC85B ENSG00000256155 ENSG00000258864 ANKHD1-EIF4EBP3 S1PR1
COL13A1 HUS1 RNF138 LHX2 BTNL12P RSF1 ACTG1P19 LINC02028 PSMC3 RANGAP1 LMF1 ENSG00000228404 SMU1 CD300LG SBK1 ZNF502 ENSG00000226363 AL162412.1 MDH1B PPP2R3B AC023632.6 FBXL19-AS1 AC083843.2 RNU6-411P ENSG00000243022
ENSG00000277527 MRPL58 KEL METAP1 SRRM2-AS1 LRRC1 ENSG00000253553 TM2D2 LINC02576 TAMM41 ENSG00000281676 ANKRD29 AL110115.2 ZNF71 ENSG00000255227 ISL1-DT FKBPL PPA1 MAP6D1 LPP-AS2 HCRTR2 AC005041.3 MIR3617 ENSG00000253810 SH2D3A
ENSG00000281332 HIPK1 ATP11A CLMP NEUROG3 ENSG00000235072 CFAP97 NHSL3 ENSG00000227775 COL12A1 GAS2L1 MT-CYB FOCAD SLC12A9 MRPL20-AS1 NUDT1 SNORD84 UTY MERTK CFAP251 DACT1 ABI1 TDP1 ATP11C ENSG00000236677
ZMYM3 OGDHL ZFP2 AC003975.1 STRN ENSG00000260706 LOC124904048 ENSG00000271119 EMC8 CBFA2T2 MEGF8 MIR635 ENSG00000181135 ZNF566-AS1 LINC02473 LINC01970 CDC45 AC022447.2 NRG2 SLF2 ENSG00000280379 BRI3BP PIF1 BMS1P1 ATP5F1D
AC009487.1 ZNF304 MIR6508 ZBED6 PSMA1 TEAD1 RNA5SP60 FRG1CP FNIP2 DUS1L TMOD2 OSGIN2 FDFT1 LOC100271832 ZFP82 CYTH3 AP001922.6 TOMM40P4 CRYL1 MIR320A GRAMD1B RNGTT FAM110B PTH2R STAT2
SLC37A4 CHIC2 SH3BP5 TMEM86A AP000864.1 TTC23L-AS1 PBX4 SFRP2 GAB2 LOC101926907 LRRC73 FOXRED2 LRPAP1 ANKRD42-DT SNORD50B MTBP ENSG00000167807 ARL3 PTMS TIGD2 AC006116.9 ARHGEF12 TMEM181 F11 PLEKHG4
SND1-IT1 NDST2 IL18R1 VDAC2 YBX1 AC090607.5 IMPDH2 BSCL2 PYCR2 RGS9 AC093249.2 OPRL1 LINC01619 SOAT1 OTUD4 ANKHD1-DT ERN1 VIPR1 EPB41L4A UTP14A CRYBG1 ZNF280C DAZL NDUFB4P2 CXXC1
FEZ2 RWDD2A HHAT ZNF787 PSMA8 SSBP3 NHEJ1 NFKBIZ ENSG00000267653 AC010761.2 SNORD101 AC078929.1 ENSG00000254854 ZIC5 KPNB1-DT RBM27-POU4F3 SENP6 NEK2-DT CLDN7 CXCL13 ENSG00000279067 GOT1L1 MTMR9LP KIRREL3-AS3 DGLUCY
MIR129-2 RIMKLA DNM1L NLGN4Y SDF2 LOC124902769 MMS19 BORCS8 AC104791.1 AMZ1 TSGA10 AVPR1A CDH9 TXNDC15 PIM3 PWP1 ENSG00000269755 LRRC10B SLC45A4 DPF3 ENSG00000257818 SIRT3 KY HEATR5A WDR19
C16orf86 APRT SFT2D1 LINC03234 HMGN5 SAT1 CIC SNX2 AC005614.1 ECSIT CDC37L1 HAS2-AS1 AP3S1 SPATA20 DLG4 LRRC74B ERLN BCAP29 ENSG00000242180 RAPGEFL1 CDH23 LINC00484 GABPB2 TMEM45A ARHGAP42
BBOF1 CD68 MED15 LARP1B PGBD1 ARHGAP22 RARS2 C1orf174 NEDD8-MDP1 LINC01895 DAB2IP TMEM222 ARPC4 PRRT3-AS1 ENSG00000254779 ZNF793-AS1 ENSG00000226389 TMEM132E THADA RANBP9 STX1A AKT1 ANKMY1 CEP250 TRGJP1
ZDHHC15 RFK CYP4V2 IK PDZD11 ISG15 PRMT1 MAP4K4 APOO ENSG00000260992 CCND2 LYPD5 APTR SELENOV CCDC18 UPF3A CDKL2 KIAA1549 AC016405.2 PLPP5 MAP7-AS1 RN7SL35P MIR6089 ENSG00000279524 TTC17
ENSG00000260735 TRAK2 AC087388.1 MIR193BHG LINC02139 YPEL4 ATG7 KLHL26 FAM234A IKBKE UIMC1 ARHGAP21 U47924.2 CARMIL1 WDR5B-DT PLEKHF1 CDH4-AS2 AL353622.2 NTNG1 CCDC34 PRDM8 AMER3 AC115618.1 AL161772.1 TFAM
KIAA1217 ZC3H7A FBXO4 AC245052.1 ENSG00000250538 ELAC2 ZBED4 CDH26 AATF GSTA3 ENSG00000234494 FNTA HSD17B4 CNN3 CCDC187 ERICH6 ENSG00000267002 ENSG00000224476 LINC02532 IST1 QPRT LOC107985532 FOXA3 ENSG00000260018 TRIM28
CCT3 CHIC1 RHOG TMTC1 TIMMDC1 FUT2 PLAG1 JAKMIP3 GRID2 RN7SL831P SRP19 XRCC3 STARD13-AS OLIG1 LINC02863 NEIL2 PPP2R2A COMMD3 F11R LYPD6B PGBD5 RAD52 BECN1 GOLGA2P5 Z93241.1
SNX6 GREB1 AC243829.1 FBXO21 MPLKIP MIR548AW AP004609.3 DOC2A MSANTD2-AS1 ENSG00000111671 HOXD3 COX6B1 ODAD3 ADAT1 ANO6 PABPC1 LOC101927687 BCAS2 KAT14 TMEM271 ENSG00000248222 PEDS1 FOSB AL121790.2 GPR151
MARCHF5 CPM CEP350 ST20 ZNF135 PRKRA ATP5PO KCTD14 AKAP7 PTP4A2 CORO7 ENSG00000261102 DNAH5 COX8CP1 ZNF770 SCFD2 ACP1 OSBPL10 DENND6A LSM2 TMEM92 CELF2 ENSG00000237854 RAB5IF LANCL2
INPP5J CDC50A CDKN2B-AS1 KCNH1 YPEL5 TWSG1-DT XRCC4 RNU6-575P F3 AC010327.5 FLT3LG MSMO1 RAB4B FECH NRM ID1 HSD17B14 RNU7-88P BUB1 ZNF652 AC103591.3 AC008403.3 ENSG00000250877 WNT9A BIRC2
U2SURP-AS1 HAPLN2 KCNJ5 CTNNA1-AS1 AC005695.2 TEX14 ZNF92 ENSG00000262001 ENSG00000225329 COL16A1 PRKAA1 CYFIP2 SNAI3 ARHGEF4 SS18L2 ZNF8-DT ENSG00000235237 ENSG00000232185 H3-3A RMND1 TMEM79 MSH3 RPS27A CES3 AC108448.1
ABCC9 ENSG00000255443 SNORA21 STX12 AC112495.1 PLD2 C1orf159 ZMAT2 IHO1 RNA5SP349 ZNF658 AL590867.1 AP001970.1 SOWAHC PDCD5 CDK6 HTR7P1 GSAP ENSG00000225978 SMPD4 CEP131 ZNF283 COPG1 ENSG00000227946 ENSG00000255921
ENSG00000223475 DAG1 C2orf69 ENSG00000254367 MECOM ZNF583 MRPS18B NECTIN1 FAM66B TSEN34 SNHG12 HSPA13 LINC02299 BDH1 HMGA2 MTA2 ILDR2 LOC124902062 GRK4 LINC01823 RBM4B SRCIN1 ENSG00000254042 RANGRF ENSG00000228015
AL731577.2 PTGR1 LINC02739 GUSB CLEC12B AKAP9 MGAT5 ENSG00000177822 DNAJC3 DCUN1D3 GPBP1 EEF1D NR1I2 RNU6-1236P TPX2 AC012409.4 GEMIN4 POM121L2 GGN ACAN MTERF1 ENSG00000244573 ARHGAP42-AS1 GRM1 VTN
AC233992.3 GATM CEP104 C11orf52 JRKL NUBP1 KIRREL3 LINC01460 MIR548F2 ENSG00000231747 ENSG00000203441 CAVIN3 USP3 RALB MCCC1 SNURF CDHR3 RDH13 TCEAL8 NUDCD3 ENSG00000271727 EIF2B3 HNRNPC C6orf118 EXOSC8
RPP21 AL031848.1 UBL7 EYA4 GSK3B-DT TTC8 RPS6KA5 RNF113A ZNF84 GFY ENSG00000270607 RHBDD3 ENSG00000272384 PRELID3A CCDC85C SLC9B1 PAQR9-AS1 ENSG00000251535 FRA10AC1 COMMD7 AC007218.1 ENSG00000276690 CCNG2 USF1 NSMCE2
VPS33A TOMM70 TRBV9 BRD3OS PPM1H ZNF696 ENSG00000279444 ENSG00000264772 NRK PCED1A ENSG00000214999 FCGRT TNFRSF10C ZNF20 MRPS17 SH3BGRL TSPEAR SCN8A AC025810.1 XKR4-AS1 HYCC2 RMDN3 POMGNT1 PLEKHH3 CASP4
MTERF4 PIAS3 DCX LL0XNC01-250H12.3 PPIE LENG8 RMND5A AC008115.1 TBX3 TSPEAR-AS1 MIR191 UGGT2 LINC02461 OCEL1 UBTF ENSG00000272162 CCDC14 AC010969.1 ZNF616 ZNF318 WNT7B ENSG00000224136 RNF25 TLX1 TASOR
WFIKKN1 PRKAG1 STK32B GGT7 CHST11 DTWD1 AC010504.1 ZNF7 TP53BP1 FANCB AP3B2 MTREX TOR1B SNAI2 ASCC3 DCAF7 GHRLOS CDS1 CDC14A POLR2H HMGN1 THBS3-AS1 INSYN1 MIR34AHG RFT1
ENSG00000253507 UBAP2L ARAP1 AL355607.1 PYM1 RDXP1 ZNF800 AL161645.1 FAM81B OR2AT2P METAP1D DOLPP1 POLD4 PTGER4 TSSC2 SLC30A9 TLDC2 ZNF689 RBAK RPL18 TRIM33 SRCAP-AS1 UMPS SYK ALX4
LINC01968 LOC100420114 RASSF7 POLDIP3 ENSG00000253695 TMEM150C ZNF853 RCCD1 LINC00908 MIR6821 CKLF CDC42SE1 RLIM AC078883.2 NME7 AADAT KMO TBC1D2B PTPN23 MIR3663HG POGLUT2 CFAP54 ENSG00000263958 EPHA5 WNT6
ITGA4 MAPKBP1 ABCB6 ANKRD44 TSSK6 P2RX1 RN7SKP38 WASF3 RTN3 TMT1A PAN3 RPS7P3 IVNS1ABP L1TD1 WNK1 C7orf78 LYRM9 ALDH3B2 HOXC10 RANBP3 ZSCAN25 ENSG00000273432 LBX1-AS1 AC069185.1 PPM1G
PJA1 SPATA1 ENSG00000260281 AC040174.2 NHERF1 ZW10 AL354811.1 SNF8 TPRA1 GDF5 JAG2 TRAP1 AL157813.1 NPL HSD17B10 SNORD45B TNFAIP3 HCG25 PAX7 IGSF8 MRM3 GRAMD1C PHF14 IL17C TRPC6
AL079343.1 SNX29 TADA2B PAX6 IFT70B MEST KLRG1 OR5B2 LNP1 PPM1D AC110058.1 ATP10D MPP3 AL355001.2 LETR1 ZKSCAN7 KLHL11 LRRC26 SRSF7 PHC2 CXCR6 CDCA2 SCARA5 INPP5E RAI1
AC013565.3 NFATC1 HGSNAT PGAP4 LIMD1 AOPEP SP140L MYL12A SPEN WFDC3 AC010907.1 HNF4G PGM3 ENSG00000258290 ENSG00000280426 KLHL32 ENSG00000224671 CSMD2 ENSG00000227540 RABGAP1L DTD2 DHX33 ENSG00000253633 CUL4A NIPAL3
CEP170 ENSG00000267760 MKLN1-AS MTND3P8 NDUFB11 MIR6090 DCAF10 PI4K2B TTF2 ANKS1B NDC1 DIRAS2 OR13A1 TNFSF12 IKZF3 AC009320.1 RN7SL178P GET4 SLC38A12 TAX1BP1 NKTR ENSG00000237298 RPL7AP5 AFDN SLC38A6
CNTFR CTXN3 MIR762HG PEF1 CTNNB1 H4C16 GPR78 WDR77 ENSG00000243686 TRIM46 CHCHD6 BTNL8 NFAT5 EPG5 EPOR GNRHR2 ZNF557 MIR5689HG SP4 AL138995.1 DENND3-AS1 GIHCG AGBL5 RALY TMEM39A
CROCCP3 USP24 CWC27 TMEM217 WDR3 INPP5D SEPHS1 ORC6 STT3B LRRC27 COP1 ETV1 H3C1 ENSG00000268400 MIR4733 NIPSNAP2 PIH1D2 MARVELD3 ACTR6 ARPC4-TTLL3 IL34 ACBD4 SUCLA2 ENGASE DBNDD2
VTRNA1-3 ENSG00000253390 EIF3J ENTR1 ENSG00000279029 RAD9A ZNF317 SYNRG EFHC2 FAM120AOS CYSLTR1 SNORA74 SCGB1D2 CYB561D2 OPA1-AS1 CNTNAP4 SEMA4D LINC01210 HMGB1P35 SOX11 ACTN3 CCT6P1 CPNE2 ANXA2 TMEM106C
NLRX1 OXLD1 ADPRH AL732314.6 IMMT CRIPT CYP26A1 AC239868.3 MIRLET7I NDRG1 ENSG00000232518 VASH2 P4HTM LNX1 SLC7A11 MAOA ENSG00000280890 MREG MYH14 SNX17 SMAD1 GET3 ENSG00000225979 AC010319.3 C5orf15
TMED7-TICAM2 ZNF473 TRIM3 PTPRB CRNKL1 LGALSL ARFGEF3 SERINC5 PKMYT1 CTNND2 ZNF826P AHR LINC01703 MORN4 ARK2C AC009654.1 ELOVL3 HJV MEF2A LOC107986277 TSTD2 DUOX2 RPS14 FDX1 ERGIC1
MITF MAGI1 ABR SLC39A13 ENSG00000258881 SAMD14 UBE2E1 DYNC2I1 CENPF ZNF579 PRKACB ZIC1 SLC4A8-AS1 MIR4453HG NCMAP AC009271.1 CALB1 CCDC192 ZNF37A MIR100HG STRAP TDRD3 SH3TC2 PROK2 PARP8
SPTLC3 ZNF850-DT MRPL47 GDNF ENSG00000236751 MYO1C TUBG2 FCRLB AC003986.2 HNRNPLL ENSG00000259786 SPTLC2 BTN2A3P RGS12 ENSG00000262920 BCO2 SPAG8 CDR2 ENSG00000259717 ENSG00000250666 APH1A AC090589.2 USP36 SYCN LRRC47
DENND5A HSF4 RAB30-DT ENSG00000248231 CACNA1F RGS3 WDTC1 HMGB1P32 FAP ENSG00000179082 TMEM38B ASIP LINC03053 ENSG00000224700 MRPL39 UPK3B C19orf38 ENSG00000271741 ENSG00000279883 LRRC28 MT-TL2 PDE7A DCAF8 LOC100130612 CYYR1
IFNK SCO1 AC090679.2 RN7SKP114 LRRC3-DT CKAP2-DT TRAPPC4 AL033528.2 PROS1 MOB3A Z98742.1 CHRNB2 ABCC10 SLC25A26 COA4 PPIL1 TBP TRIT1 TKFC KCNK5 TAF11 ENSG00000239881 PLEKHG5 TRPM8 NIPSNAP3A
KAZN RAB39B PYGO2 AP005131.2 ZNF593 ANGPTL2 INHBA ARMCX4 DYNC1LI1 TOX4 CHST4 USP37 SNCB NCOA3 ENSG00000213160 ALOX12B ETNK2 TMEM231 EBF2 PPIA SLC35F2 GOT1-DT CCK NES ITGB1BP1
RPS6KB1 AFP SLF1 NINJ1 NDUFB2 SUSD4 NKX1-2 NUDT6 TUBGCP3 TMED3 INTS1 FERD3L EXD2 RNPS1 SCAND1 ROM1 MAP3K11 AL133260.2 COG3 NAMPT AP000350.5 IL1RAP DVL2 AC104985.2 ZBTB46
KBTBD6 TSSK3 SLC35A3 PRKRIP1 DDC-AS1 WIPF2 GNA11 RMST TUNAR RPSAP62 ATP6V0E1 STYK1 NETO1 POR IL5RA VSIR RNU6-270P SVOP NRDE2 GSTM1 PRELID3BP5 DRAP1 EMX2 MIR135B HOXA5
ZNF668 NDUFA3P6 TCTA CDC25B LINC02280 ENSG00000272933 SERTAD3 LINS1 AC008738.1 AC092810.3 CDK5R1 ENSG00000279856 NORAD SLC5A1 RACGAP1 CLDND1 MYMX PCDH15 GPRASP2 SPECC1-DT ENSG00000235214 TSLIG3B HIF1A-AS3 SP140 ENSG00000246448
S100A2 MIR7849 TMEM177 ITGA3 FSTL3 FBL EFEMP1 AC087239.1 ETAA1 TMSB4X AL353771.1 AL023881.1 ENSG00000267751 ENSG00000254275 AC084782.1 ARPIN-AP3S2 RN7SK MRPL53P1 SAMD3 BRD3 POLR3F MIR6737 LINC01870 GALT ENSG00000253133
POLL BLZF1 TIMM10 CDIP1 SUPT7L ENSG00000259353 WDR36 TNS2-AS1 STX7 TET2 MYL12B H4C4 ARID3B TMEM8B RNU6-1231P AC051619.8 AC010768.4 ENSG00000279584 MFAP4 CNTD1 BTG1 C19orf12 RTRAF EIF2D ACOX3
IL12RB2 RBPMS CALU ENSG00000233547 ZMAT4 AC002470.1 KCNIP2-AS1 AASDH COPRS SEMA7A KCNC3 ENSG00000279320 HCFC1R1 MTCL3 AL033379.1 MCTP1 DYNC1H1 GFRA2 EIF2B5 ACADSB LINC02393 AC008808.2 SOD1 HDX SLC7A10
POLR3A KLHDC7A ZNF695 DUX4L26 ENSG00000205971 CDKN2B GFOD2 FAM174A LINC01513 DSG2 ENSG00000231599 TTI2 RNU6-844P AL645941.1 C22orf31 AC131235.3 MTCO2P4 TMEM201 AC069023.1 KARS1 TMEM213 ENSG00000262481 GALNT7-DT CCDC136 DLL3
SLCO1C1 AL358472.4 YTHDF1 CMKLR2 ENSG00000272617 GLI2 AP001160.2 PTGER2 SCN1A ENSG00000257489 TMEM260 EEF1A1P36 HELB PCDH8 TMEM184C SRP54 AL645924.1 GBA1LP DNMBP MRPL53 PRLHR TXNL4B RAB19 HS6ST3 YAE1-DT
ENSG00000225078 EZR DHFR2 RFPL2 WARS1P1 WDR70 UBXN1 RNF112 MT-ATP8 AC008033.3 TRIM26 TBC1D9 SAP30-DT ENSG00000279908 CCDC24 DDX54 ZNF252P-AS1 VCF1 CFAP184 PHKA1 MTA3 TMEM132E-DT IFT122 RN7SKP57 MIR4515
SGF29 AL161785.2 TNRC6B CHP1 EIF4EBP1 ATP6V1E2 ENSG00000279853 LDLRAP1 TUBGCP5 PTTG1IP EPSTI1 LAMTOR4 ENSG00000261574 NEFM LINC-ROR ENSG00000273998 CCDC39-AS1 CYB561A3 THAP12 AC243830.2 PARP9 FEZF1 ENSG00000232445 NTNG2 SGMS1
SLC15A2 UPK1B MMS22L JAKMIP1-DT NFIC BROX ANKRD17 MT-RNR1 THBS3 S1PR2 HAUS1 AIMP1 LBX1 PLEKHG1 RPS6KA1 UNC50 SNORD58A PLK5 TMEM9B LOC112268270 UBE2E3 AL353708.3 SLC31A2 LOC105372969 JMJD1C
AC097639.1 SHOC1 COXFA4L3 DROSHA COL9A3 DENND3 KIFAP3 LINC01426 RNF150 EML2 SYT2 USP18 PCBD2 ENSG00000271002 MIR548H2 ENO4 LINC01849 MKRN1 LRIG3-DT SLC6A12-AS1 CDC7 ENPP3 TDRD10 RPL37A-DT BCL11A
STIM2-AS1 ENSG00000214460 SIM2 HMBS ASPSCR1 LNX1-AS2 AC123595.2 PPIG PSMB6 NR1H3 TMEM115 SRRM3 C9orf40 ULK2 AP001496.2 ZBED8L ZNF876P PAF1 ENSG00000246250 THOC3 IMP3 SIDT2 SALL4 TLE1-DT SNORA44
QTRT1 CLEC14A AC005692.2 POLR2I PAWR RNA5SP371 CLDN12 ZNF296 MYL11 ENSG00000274915 ENSG00000228437 DMXL1 CDIPT HACD2 DHFR GSTP1 ZNF408 RASSF5 ELL3 ENSG00000215184 AC010205.1 TOR1A SSU72 SLC2A6 LSAMP
ATM DYNLRB1 NKX2-6 RAB40B ERI1 ASPHD2 LOC124900300 DNAAF9 ENSG00000219222 ENSG00000273269 PDIA6 ENSG00000281325 PTPN6 ZNF746 RRP9 PACSIN2 AC009309.1 RBX1 BHLHE41 ENSG00000273586 CEP63 MCMBP RNU6-171P DNMT3B AC243571.2
ANAPC4 WNK2 LINC01013 CTBP2 MAPK6-DT SNRPD3 PTPRR CNBP HSF1 TRIAP1 ABLIM1 ENSG00000259060 MRAS ADGRL2 TBCCD1 RIC8B ENSG00000227790 AC243773.1 GAA PARN ENSG00000231170 ENSG00000251529 LGI4 PAQR9 TMEM161B
ENSG00000279604 CDK5RAP2 ZNF223 ATF7IP CLK2 TMEM198B ZC3H13 AC092675.2 SLC25A39 ENSG00000231160 LOC124900246 ENSG00000231409 LEPR DDX6 MIR4659B KIAA1191 ACOX1 ENSG00000267552 FAT1 COL6A5 ENSG00000267001 TRIM52 EXO1 PPIH OTUD7A
SUCO PBX3 THSD4 LINC02981 CHST6 SRXN1 USP43 SLC9A9 DUSP5 AL683887.1 EDA TMPRSS15 CHST10 PDHA1 DNAH3 AC013724.1 SOX1 LINC01778 ZMAT3 RNF175 IGFBP2 SF3A2 NRGN TMC5 ADHFE1
ENSG00000272869 ENSG00000258704 CHERP SERTM1 AP1M1 RND1 CANX MARCHF7 FBXO34 ENSG00000264860 WWTR1-AS1 MYLIP ERMP1 CDK14 CEP76 ZSCAN16-AS1 ARRB2 ALOX12P2 MYOM1 IL17RD UBN2 CLDN19 ST18 PMS2CL ZFX-AS1
LOC124900192 AC087280.2 EMC6 ENSG00000256837 TWIST1 PRSS35 MT-ND4L FHAD1 LAMP5 LMNA NKAPP1 CFAP73 SMG1P1 FBXL16 PRKAB1 JPH4 ARK2N VDR BZW1 ASIC1 TFAP4 SNHG7 GOLT1B LOC388282 ENSG00000278905
PRKD3-DT ENSG00000260057 ADPGK-AS1 AC004053.1 AC107241.1 ENSG00000270299 TRIM37 VAT1L MLPH ENSG00000262099 DZIP1 SCG5 AL162231.2 BOD1 ANKDD1B ENSG00000257221 SEL1L2 BRCA1 MIA3 RN7SL700P OTULIN HS2ST1 LINC01280 MEX3A KIT
SRPK2 TBC1D16 AQP4 GMNN MRPS7 MRPS34 RNF123 AL672277.1 RABGEF1 DDOST PPP2R1B INSM2 TRAJ26 ZNF133 ZRANB2 ENSG00000242242 EIF4B KCTD19 SHF NSUN2 ZCCHC17 ZNF681 VPS13B-DT DAZAP2 PPP2R5D
ENSG00000124224 RPL26 ENSG00000260000 MATCAP1 PTGES3 ZFX ENSG00000188707 PARP4 ZDHHC16 TAFA4 KIF1A PHYH AC090630.1 AC104985.1 SDHAF1 HOXB4 MAGOH-DT GJA1 MED4 PPP2CA LOC105372295 SNHG19 NMT1 GEMIN6 RGS10
TTC24 VWC2L STK11IP CFAP45 ENSG00000225046 AC090409.1 ULBP2 ALG8 CFAP300 IQGAP1 MARS2 ACTG1P25 CCDC150 HSP90AB1 ENSG00000268750 PPP4R3B ANKEF1 HLF TRIM62 NKX3-2 BHLHE40-AS1 RPP25L GJB6 AC020922.4 CCDC8
ENSG00000214265 GLYR1 BMS1 SERHL2 MIR4676 ENSG00000232065 PCK2 SLC22A23 UTP23 CBLB DSE ZBTB45 LOC102723878 RN7SL288P NAALADL2 KCNE4 AC097103.1 FBN1 PDLIM2 PDCD1 COQ8B KLHL18 GABRA2 UQCRHL AC016737.2
MRPL46 NFKB2 PNPLA2 OTUD6B-AS1 GFM1 PAQR3 KHDC1 ZNF281 CHRNB1 ENSG00000228667 CYLD IER5L ZNF34 MIR6076 SDHB NKD1 SEM1 AC092807.3 DLX2-DT AC023983.1 ZBTB48 RPL7AP83 AP3D1 LOC105374235 ORC4
RASIP1 SLC43A3 CTTNBP2 SLC25A44 GNB1L CC2D1B SAT1-DT PEX5L LINC01781 BIN3 CALB2 ZNF18 SSH1 AC087286.1 ILRUN-AS1 IFT172 FIP1L1 NME4 SPINT2 SRF ENSG00000259441 RIOK3 NUDCD2 UCP2 CHRAC1
RPP14 ATP1B1 POU3F2 CERT1 SLC9A8 ENSG00000237436 ENSG00000276678 ENSG00000234685 ZDHHC21 CCDC181 RIPK2 KLHL24 EDRF1 SNX25P1 STOML2 ZNF594-DT AL512306.3 LINC01567 SPDL1 ENSG00000280161 NOVA1-DT ENSG00000250159 UGT2B10 ENSG00000274637 SMIM2-AS1
RRN3 HNRNPL PIGP ADD3 AICDA HEXIM2 NUDCD1 GPR75 AMZ2 NRP1 DESI1 PDE4D RNF103 RPL24P3 ENSG00000259843 EAPP UQCR10 HCCAT5 ADAM10 LGMN NDUFAB1 TGFB1I1 XRCC5 GIPR FN1
ZNFX1 JTB AKAP1 AC128687.2 NSL1 GYG1 ACSS2 ENSG00000273154 HTR1F NRN1L TBCB MOSPD2 DCTN4 AC129492.2 CCNA2 FAM133A ZNF660 ECE2 LINC01270 AC004054.1 EOMES CBR1 SVOPL ZNF232 BMPR2
AC008083.3 NT5M TSNAXIP1 JDP2 AC008735.2 DENND6A-DT CEP85L DPY19L4 ATOH1 ANKRD12 ENSG00000237705 FSTL4 ENSG00000214189 ZSCAN1 RN7SL68P ENSG00000215878 ETNPPL FKBP10 LSS ENSG00000227014 DOP1B AC009403.2 AC009127.1 GPX1 TXLNG
SORL1 CLIP2 ZYX TIGAR PITX1 TTC6 LOC101929268 LRIG2-DT COL6A4P1 CXCL12 RABEPK SORT1 CGRRF1 KCNMA1-AS1 ATP2B1-AS1 AC124784.1 ENSG00000258569 DRAM2 POLR3D SP110 SP9 KCP HPAT5 RINL RADIL
ZC3H14 ENSG00000228350 SOCS4 RPL29 AC008676.1 SOX4 CFAP276 ENSG00000279048 ENSG00000254591 ALOXE3 POLR3H YES1 METTL2A IFT22 PRORSD1P TBR1 FGF11 PLXDC2 RFC4 BAZ1A MIR17HG LINC00877 PLD3 NAA20 ENSG00000258018
CDC42EP1 RNU5D-1 PLK2 MED16 WASHC3 PELO-AS1 CCL3-AS1 AC105020.1 FBXO45 COA1 HSPA5 MIR211 RIOX2 RNVU1-27 VPS33B MIR124-2 PSD UNK ALAD SPAG1 GAL3ST1 MIOS AC005523.1 RNU6-384P RRP1B
LRRC15 ENSG00000214347 ZNF594 CHMP6 KMT2D AL353600.1 NUDT2 LOC105374971 TVP23A INVS GZF1 ATG2A RTN2 GLTP HEATR6 AC114730.1 MIR196A1 VWCE MYD88 ZNF225 FMO5 FPGT GOLGA2 ST7-OT4 LINC02987
AP000842.1 LINC00885 CLUL1 NUP214 REPIN1 AC011474.2 LINC02709 CD72 ENSG00000232098 CACNA1A NRG3 AC009120.4 ENSG00000228098 PRDM6-AS1 HENMT1 MT-TI H3P43 ENSG00000272994 HYLS1 CCR3 ETV5 ENSG00000277966 KIN PTPRZ1 MOCS2
PAFAH1B3 LINC01825 CFAP221 ARL11 POLDIP2 PPRC1 SEC23A-AS1 RN7SL399P DGKI GTF2IP12 CDK5 MT-TT MED30 ANAPC1 ENSG00000239523 AC110792.3 C2orf76 DLX3 RNF5 CLSTN3 RNVU1-2A CENPA RACK1 VPS9D1 LINC02901
SMG7-AS1 NICOL1 TUT7 TBC1D31 RFX3 ENSG00000271855 SLAIN2 DORIP1 P2RY2 CFAP144 ODF2L MRS2 AC025437.4 ENSG00000264345 TAF8 EFNB3 APOB LYN TAFA2 ASB1 CBLIF GRPEL1 ENSG00000196741 MGC12916 MAB21L2
ENSG00000261092 PRMT2IP CCSAP AC090791.1 ENSG00000279146 PLCXD1 ENSG00000205534 ZNF354B MIR4716 TMEM179 CASKIN2 ENSG00000280321 RNU6-287P HTR5A CRACR2A FAM169BP ENSG00000140650 SH3RF3 TRIP4 ENSG00000226968 ITSN1 HAX1 AC022140.1 SLC24A4 SUDS3
TMEM275 SLCO2A1 CAPSL NT5C3A AL360270.3 SATB1 GADD45G ZNF365 RNU6-1167P LOXL1-AS1 LOC100507384 CPNE7 HOXD10 ENSG00000151067 VPS72 NCOA5 TMEM205 ENSG00000224441 ENSG00000231711 ZMAT5 AC093904.1 ASB8 AKAP12 RCAN2-DT EDNRB
KCNH2 IRF2BPL SCAF1 MAP7D1 PPP1R16B AC104461.1 HP1BP3 NDUFB7 ERVH48-1 GSK3B ENSG00000167774 ENSG00000254699 COMT ENSG00000237609 SLC27A5 AAGAB PABPC4 ENSG00000229582 GSTA2 ERG ENSG00000236021 LOC105370921 AC105105.3 AC005342.1 HCP5
RNA5SP353 ENSG00000231210 NUDT5 DMRT2 KLHDC2 TMEM41B SFXN2 CCN3 BIRC5 GNA13 SETBP1-DT PCGF3 SLC25A30 RHOT1 NUP35 HOXD8 PLEKHA5 ATP6V0E2 GARS1 AC087235.2 ENSG00000277013 SLC16A13 TINF2 DNAI4 B3GNT5
MTCO3P12 ENSG00000224167 MIR6853 ENSG00000250984 AP5S1 TNNT3 APMAP ZNF44 UGT3A2 RPL27A LINC02418 LOC100287290 NRBP1 MIR219A2HG KRTAP13-3 PKP4-AS1 PUSL1 ZNF674 AL035404.2 DCAF8-DT PLPP3 ACTR3 PIP5K1B ARFGEF1 EIF3B
ENSG00000271618 ZNF513 LRP4 ID3 CDH2 PGCKA1 CIART G6PC1 FBRS ENSG00000237279 ENSG00000273750 LOC101927609 RILP LOC101928253 MAP3K21 EGLN3 SLC25A21 GBX2 TAF15 HASPIN LKAAEAR1 EDIL3 ZNF862 CPE LOC100506235
HMGN2 NMRAL1 LRRC8B RNU6-667P HDGFL2 AC025271.3 ENSG00000272259 RNU6-559P SHISA4 BCL2L13 ENSG00000273658 ENSG00000259130 LINC02118 ENSG00000226314 RAB33B-AS1 ENSG00000105889 LOC124900259 SMIM12 PRIMPOL AC139530.1 TBC1D12 SEC1P SLC12A5 NOL3 ADCYAP1
DNAH14 GDAP1 LOC107986822 FGF14-AS2 AL137060.3 IFT43 POLR3B CGB7 ZNF81 NECAB3 EP400 CCDC33-AS1 ACSM1 PRDX5 PPP2R3C ZNF232-AS1 NRIP3-DT LMBRD2 PIAS1 CD6 BRCA2 GMDS-DT MIR5091 GRM8-AS1 SMG7
GAK LRRC14 CENPE SRA1 ENSG00000254789 AC130343.2 RAB1B LOC124901355 LRRC37A6P RNU7-143P AMPD2 CEP57L1 LINC00681 NAP1L4 MAN2C1 SLC49A4 ENSG00000241907 RDM1 HOXA7 MAEA RPL5P25 LARP7 TRIM40 AL136141.1 GLI1
LIMCH1 MIR3180-5 CSTF3-DT CASC11 AC012615.1 AP000640.1 UBOX5 ZFHX3-AS1 ENSG00000234569 NID2 KCNIP2 GLOD5 TOP2B LINC02889 ISLR2 SAXO1 NEMF CCDC191 DMD RNVU1-3 ACTR10 CST9 TMEM30A-DT VIPAS39 HOXC13
NRL AC091564.5 SLC41A3-AS1 RDH14 ENSG00000243225 PCID2 DNAH6 MIR4665 ZNF286B SUN2 BMS1P4 C9orf85 ENSG00000254860 ABCA1 FGF9 ZNF691 POLD2 AP000692.2 MAPT TFB1M PSMD14-DT GADL1 RPL31 TMTC2 ARHGAP26
ALKBH8 TRIM36 ENSG00000256717 DNAJB1 KDM6B MMP16 LITATS1 HAUS3 DGCR5-1 PHTF2 OR7E47P SLC30A10 FKBP4 YIPF2 ABCB10 ABHD11 CNOT10 IL10RA ENSG00000232912 EMILIN2 GPS2 DMRT3 ZBTB8B SRBD1 HMGB2
OARD1 CSMD3 ENSG00000226747 ENSG00000229325 TMX3 AC037450.1 AL162511.1 COL26A1 ECHDC2 RNASEK-C17orf49 LOC124900473 ARHGEF19 SLC30A5 ARL6IP6 C1QTNF12 FDX2 XPOTP1 ENSG00000281501 IP6K2 ZNF816-ZNF321P DNAJC9-AS1 FBXO36 LGR6 GLS ZNF475
ENSG00000168852 ENSG00000245059 CEP290 GRM2 ENSG00000283117 COL17A1 TMEM11 KCNMB4 ATP6V1C2 LINC02387 ENSG00000256825 TPCN2 URGCP-MRPS24 GPR180 ZNF781 ENSG00000279599 SLC2A9 LMO2 RARB KLF13 DHRS3 MRPS15 KIF9 AC008897.2 ENSG00000250629
RNU6-282P CFAP161 SCRT1 ENSG00000276670 CCDC12 TIMM8B ENSG00000227176 FBXO24 SNORD15A CTR9 MICALL2 BMPER CENPBD1P ENSG00000267268 HR ENSG00000271714 ENSG00000145075 TNFRSF10A-DT FNDC3A EPDR1 SECISBP2L AC079352.1 LIPT2 ODAD4 FLYWCH1
ST7L GNL1 GATAD1 LINC01392 ENSG00000184414 HDGF RFX8 AP003419.3 ENSG00000255508 EIF3H SCHIP1 RNU6-883P MPDZ MYO7A AGPS GBX2-AS1 TMED1 HLA-DPA1 GATA2 ZNF778 ENSG00000260213 AL450344.3 MAN2B1 WDR31 ENSG00000255552
CDYL-AS1 MLH1 ENSG00000225632 IFIT5 PMF1 MAP3K20 AP003064.2 ROCK2 RNU6-1103P ENSG00000249238 PODXL MARCHF4 MIR6781 FKBP14 FHL1P1 CSNK1G3 SRSF10 CHPF RNU4-86P ENSG00000236156 GAPDHP52 PTGES3L-AARSD1 KHDC1-AS1 KRCC1 SNX13
UBR7 SHISA2 B4GALNT1 IFNAR2 BACE1 LINC02193 DGCR6L FBXO28 SUV39H2 SNRPB2 FBXO27 COBLL1 TIMM29 CNR2 ENSG00000235924 ZFP14 KCND3 NVL JTB-DT AKAP1-DT ATP2A3 ASXL1 NBR1 ENSG00000267340 NBPF3
ENSG00000272205 CNPY2 MINDY4 MFHAS1 ENSG00000279174 UCHL1 CCNK YBEY ENSG00000255835 ENSG00000259372 EXOSC7 CLTC BDKRB2 MCM5 COL11A1 ENSG00000223503 TSNAX KLHL36 NSUN7 PROX1-AS1 OSGEP MKI67 PTCHD1 ENSG00000279539 ATP6V0A1
ACVR2B GALNT12 SLC6A12 NR2C2 POC1A CNPY4 LRRC2 EFCAB14 LOC105370777 MBD4 YME1L1 CHD7 MAPK1IP1L ZER1 SP7 CLN8 BKGD TK1 ACP3 AC118755.1 SLC25A34 AFG3L1P ZNF143-AS1 ZNF154 UBQLN1-AS1
JPX MGARP LIPA SPICP4 TRDD3 PLSCR2 GRAMD2A ACOT11 MED17 NWD1 PRDM14 MIR7-2 CSNK1G1 ENSG00000280104 STOML1 AC117386.2 CATSPER2P1 PKIB RNF26 ENSG00000236617 ENSG00000255725 ENSG00000266013 TYSND1 FER1L4 LRRFIP2
AL357127.1 ST8SIA6 ECH1 NALT1 DNAJC9 ENSG00000238042 ENSG00000242073 BAZ1B PURB NOL6 FBXO41 ENSG00000279450 TOMM7 SYNGR4 MT-ATP6 AC068286.1 KRTAP3-3 ERCC2 BAG6 ACAA1 ENSG00000231991 CYP1B1-AS1 BCL2L11 ZNF254 BLM
ENSG00000265179 UBP1 CTXND1 PHOX2B C1orf54 RTEL1 RNF152 MIR3928 NME9 DNAJC18 PTCD2 DHX29 LINC00662 WDFY2 PRMT9 MRPL33 SLC16A7 MCFD2 FAM171A2 MRPL21 MPDU1-AS1 RNY3 HADH CDK13 LINC01885
